# Sodium channels

Organism: Homo sapiens
Source: HGNC gene groups

Sodium channels are integral membrane proteins that form ion channels, conducting sodium ions ( Na +) through a cell's plasma membrane. They are classified according to the trigger that opens the channel for such ions, i.e. either a voltage-change ('Voltage-gated,' 'voltage-sensitive,' or 'voltage-dependent' sodium channel also called 'VGSCs' or 'Nav channel') or a binding of a substance (a ligand ) to the channel (ligand-gated sodium channels).  In excitable cells such as neurons, myocytes, and certain types of glia, sodium channels are responsible for the rising phase of action potentials.

Sodium voltage-gated channels (SCN) (13):
SCN1B, SCN2A, SCN8A, SCN4A, SCN5A, SCN2B, SCN10A, SCN3B, SCN1A, SCN3A, SCN11A, SCN9A, SCN4B

Sodium channels epithelial (SCNN) (4):
- SCNN1A (sodium channel epithelial 1 subunit alpha)
- SCNN1B (sodium channel epithelial 1 subunit beta)
- SCNN1D (sodium channel epithelial 1 subunit delta)
- SCNN1G (sodium channel epithelial 1 subunit gamma)

Sodium leak channels, non selective (NALCN) (1):
- NALCN (sodium leak channel, non-selective)

Acid sensing ion channel subunits (ASIC) (5):
- ASIC1 (acid sensing ion channel subunit 1)
- ASIC2 (acid sensing ion channel subunit 2)
- ASIC3 (acid sensing ion channel subunit 3)
- ASIC4 (acid sensing ion channel subunit family member 4)
- ASIC5 (acid sensing ion channel subunit family member 5)

Identifier: HGNC group 179
Parent terms: subgroup of Ion channels by channel type
Child terms with annotated genes: Sodium voltage-gated channels (SCN) (13); Sodium channels epithelial (SCNN) (4); Sodium leak channels, non selective (NALCN) (1); Acid sensing ion channel subunits (ASIC) (5)
